# POLY IC

Organism: Homo sapiens
Source: DGIdb

Targets (4):
- CCL17 (C-C motif chemokine ligand 17): NCI
- CYP2B6 (cytochrome P450 family 2 subfamily B member 6): NCI
- FCGR3A (Fc gamma receptor IIIa): NCI
- FCGR3B (Fc gamma receptor IIIb): NCI
